# developmental pigmentation

Organism: Xenopus tropicalis
Source: Gene Ontology annotations
Aspect: biological process
Evidence codes: IBA biological aspect of ancestor

The developmental process that results in the deposition of coloring matter in an organism, tissue or cell.

Genes annotated directly: involved in, IBA (6):
ednrb2, ednrb, slc45a2, ednra, hps5, dct

Further genes annotated to more specific terms (10):
- sox10 (SRY-box 10)
- hps6 (HPS6, biogenesis of lysosomal organelles complex 2 subunit 3)
- mreg (melanoregulin)
- tyr (tyrosinase)
- lrmda (leucine rich melanocyte differentiation associated)
- oca2 (oculocutaneous albinism II)
- atp6v1h (ATPase, H+ transporting, lysosomal 50/57kDa, V1 subunit H)
- slc2a7 (solute carrier family 2 member 7)
- mitf (melanocyte inducing transcription factor)
- tyrp1 (tyrosinase-related protein 1)

Identifier: GO:0048066
Parent terms: is a pigmentation
Child terms with annotated genes: pigment metabolic process involved in developmental pigmentation (3); eye pigmentation (1); pigment cell differentiation (6)
